Gene set: Infertility, Female (part 1 of 2)
Species: Homo sapiens
Database: Harmonizome dataset CTD Gene-Disease Associations
Link: http://ctdbase.org/detail.go?type=disease&acc=MESH:D007247
Set type: disease
Association: gene-disease associations by manual literature curation
Measurement: association by literature curation

Genes (4673):
LIF, ADIPOR2, ADIPOR1, NR5A2, FSHB, MAPK3, MAPK1, BMAL1, CEBPB, CEBPA, CYP19A1, PAPPA, CACNA2D2, LHB, NR2F2, CYP17A1, TP53, LEP, MTHFR, PRL, CCN2, LEPR, NR1I2, ESR2, ESR1,
AR, DHFR, STAR, MBP, PGR, CTNNB1, IGF1, DUSP1, WNT5A, CDKN1A, UBE2C, DIO2, GPX3, MKI67, FKBP5, CYP11A1, ATF3, C3, EFHD1, RAD51, THBS1, IGFBP3, RRM2, AGR2, RACGAP1,
SOD1, DDIT3, INHBA, MYB, CYP1A1, PRLR, SGK1, CCNB1, CXCR4, UGCG, ANK1, LCN2, GJA1, ACTB, ELF3, CLU, ERBB3, CAV1, FOS, JUN, SCARB1, FAM107A, PCNA, MMP3, HSD11B1,
NCOA2, EGR1, CSF1, MDM2, FAS, CKS1B, SLC39A8, C1QA, TIMP3, BAX, FST, ATP1B1, FABP3, SLC7A8, TRIP13, SPP1, ARNT, MAPK10, MUC1, CDKN3, TYROBP, ENC1, MYC, CCNA2, BHLHE40,
CDKN1B, TSC22D3, PRKCA, NR1I3, NGF, HSP90B1, COL1A1, MMP2, AURKA, VCAM1, NOTCH1, CYP3A4, KIF23, VEGFA, AURKB, PTTG1, BAD, PBK, CCND2, IL6, SOX4, CYCS, MYBPC2, CTSB, DGAT2,
H2AZ1, SOD2, TIPARP, GCLC, SLC27A1, OXTR, CYP1B1, GADD45G, IGFBP5, CD44, TNFAIP8, GREB1, CD68, ALDOC, ODC1, SQSTM1, LGALS3, CEBPD, CXCL12, SFRP1, CKS2, CP, SPAG5, TGFB1, HSPA1A,
LDHA, PGF, BUB1, LTF, SULF2, CDC20, CDT1, NEXN, CYP1A2, FXYD3, FADD, KIF20A, ITGA1, S100G, GSTA2, HOXA10, CDC25B, GMNN, TFPI, SLC15A2, EGFR, HMOX1, EPHX1, CCNB2, PLOD2,
CENPE, CDK2, CAT, BTG1, KLF4, LIG1, RRAD, FN1, CDC6, EVI2A, LTBP1, FHL2, PDGFRA, ECT2, OCLN, NOS2, EZH2, MYH6, ALPL, SKAP2, FBLN2, MCM2, TOP2A, MCM6, RASGRP1,
MAPK13, CA12, AKAP12, CASP3, IRF7, PROM1, CLDN7, IL1B, GPX1, SERPINE1, NFKBIZ, RAD51AP1, LHCGR, E2F8, VIM, CDK1, FGF2, PCSK6, IGFBP1, PRC1, DHRS3, TK1, ACP5, CRISPLD2, NQO1,
CAMK1D, TCF4, NCOR1, FOXO3, PTGDS, SQLE, IGF1R, IFNG, RELB, PFKFB3, PDGFA, S100A9, AKT1, FOSL1, BCL2L1, PLCB1, CYP7A1, HSP90AA1, DST, TNFSF10, CDH1, CD24, FAM20C, CDCA5, IVNS1ABP,
IGFBP4, GJB2, CALR, TGFBR2, CXCL10, OLFML3, SMC2, ARG1, NCF4, DKK1, GADD45A, SLC7A2, PPL, MELK, MDK, CCNE1, AHR, CHRNA4, NR1D1, KIT, TYMS, S100A8, BCL2, RASA4, SEMA3F,
SMTN, MYLK, CLDN1, TST, PLK4, NR4A1, TNF, NR3C1, HSD11B2, ANXA2, LRIG1, LGR5, CCL2, ID3, KDR, LMCD1, ISG20, TFF3, TLL2, IL4, BIRC3, CCND1, DCN, SLC7A5, TGFA,
CLK1, NFE2L2, SCD, PLD1, ITGB3, TGM2, NCOA3, NUCB2, BUB1B, MYH7, PIM1, HPRT1, CBFA2T3, NCAPG, IER3, RB1, VLDLR, DNMT1, CCN1, ASAH1, TGM1, GSR, CXCL5, TNC, TXNIP,
KRT8, ACLY, GHR, MAP2K1, MGST1, SLC2A1, IGFBP2, RELA, HIPK2, KRT17, CGA, ZFP36L1, TACC3, MMP1, BCL3, SMAD2, NEK6, CENPU, MYL1, PDLIM2, BDNF, BRCA1, TGFB2, NCOA1, HMGB2,
MYBL2, GAPDH, SELENOP, ABLIM1, FZD5, ATXN3, G6PD, COL6A3, SOCS3, ATF2, NAT1, APOE, CSF1R, TUBB6, MOK, SPRR2A, ARG2, STAT3, CENPA, NAMPT, MSMO1, NCOA4, CLCA1, PKP2, PTPRG,
IL1A, HPGD, IFIT3, ENO1, ALCAM, TFRC, IL2, NID2, SIAH2, SCGB1A1, BLNK, CDH2, ZFP36, EEF2, MAP1LC3B, MAFB, CDKN1C, BTG2, MMD, LRRFIP1, GSK3B, OLFM1, IL17RB, TACSTD2, SRPK3,
DNAJB1, ATF4, ZEB1, RORA, POU5F1, HELLS, CXCL1, CASP9, ID2, MMP14, HSD3B1, RIPOR2, GPT, SLC31A1, MTHFD2, RND3, MCM7, CLDN4, STK17B, TAGLN, AQP3, NRIP1, NREP, TIMP1, SERPINB9,
RHOU, DTL, GDF10, IL10, IGFBP6, ISG15, DDIT4, FANCI, SLC7A7, GPRC5A, LRG1, KRTCAP3, BIRC5, FCGR2B, S100A14, DNER, MEOX1, DOK4, FCER1G, CCL8, NFKB2, IFIT1, TJP1, PTGS2, PRNP,
CDCA7, IRAK2, SYTL2, FBXO32, DES, KIF2C, MMP8, SMAD7, ASS1, PIK3R1, SULT1E1, RAN, UHRF1, H19, CENPF, PLEKHA2, HK2, MMP7, SELENBP1, SPHK1, STC2, PTGER4, WFDC2, ATP1B3, MTSS1,
EGF, HSD17B2, C1S, BNIP3, RNF145, WAS, DEPTOR, CPT1B, DNMT3B, DCTN2, TXLNA, GLUL, GPNMB, DUSP5, CA2, PRKCB, STMN1, MT2A, HDAC2, GAS1, LY6E, TNFRSF11B, MLPH, GPX2, TXNRD1,
SMC4, CSRP3, COMT, MAPK8, MMP9, CYBA, ADM, HTRA3, PRMT1, IFITM1, ATG2B, ZBTB16, EEF1A1, GSTO1, GRN, NUSAP1, TNFRSF1A, CTSH, GNRH1, NCF2, VDAC1, FOXN3, TMTC2, PEMT, TOX3,
AP1G1, PDK1, CD38, CDKN2C, LGALS3BP, TCF19, SLC7A11, TXN, ID1, ACSL1, FHOD3, ALPG, KCNE4, ARPC3, SHCBP1, RBM24, ENO2, PCP4, ATP5F1B, CELSR2, RET, PLXDC2, UGT1A1, IRS1, KRT19,
PIK3CA, LUM, PDZK1, FBLN1, NINJ1, SRM, NFKB1, NFKBIA, ANXA1, NUP155, TBK1, ESPN, SFRP2, PRIM1, FBXO5, ACTG2, ANLN, JUNB, CFTR, PLA2G2D, POU2AF1, ANXA3, UNG, KRT5, PSRC1,
PPP1R15A, ABCC1, CDV3, KLF9, TGFB3, H2AX, SULT1A1, PON1, PTEN, GDF15, IL1RN, SLC2A4, CAMK2B, RSAD2, EFNB2, HSPA1B, ABCC3, SLC31A2, FADS2, SFTPD, FGD4, ELF1, APOBEC3B, EBP, AHRR,
LCK, INSIG2, STAT1, EIF3F, CLEC3B, VGLL4, ENPP2, HES1, GSN, PITPNC1, CLMN, CTSE, MAP7, LGALS7, PPP1R2, TJP3, SLBP, PCLAF, TRIM63, AREG, EDN1, G0S2, FASLG, CRYAB, ALDOA,
MARCO, FANCC, KISS1, RFC3, STEAP1, BMP6, FETUB, UCK2, CXCL14, F3, C1QTNF6, B2M, SLPI, CXCL2, SNCG, CSTA, TRAF3, SIRT2, CAMP, COX7B, NRP1, PRDX6, DHCR7, LYN, CDCA8,
BCAT1, LIFR, HGF, PPARGC1A, MAPT, ADIPOQ, EPB41L2, HYCC1, PTGER3, SLC47A1, CLTC, ACP3, ARAF, ICAM1, CCL11, HSPE1, YWHAE, DBP, SPC25, CEACAM1, ABCB1, KCTD12, WDHD1, B4GALT1, MBD1,
CDCA3, ANPEP, ATP2B1, PMAIP1, TSC22D1, CD14, EPDR1, KLHL29, DERL2, IL15RA, THOC1, F2R, FGFR1, SLC2A3, EGR3, CDK4, TFDP2, FASN, FAM3D, AQP1, SLC16A1, WNT4, FEN1, C1QB, GSTA1,
HMGCS2, PDIA3, CTSD, SERPINI1, ECM1, SYNJ2, DTYMK, TSPAN8, NOS3, WDR19, DHX15, SUSD3, MYOCD, RNF144A, RAB38, PPP2R2C, BMP2, EI24, HEPH, SDCBP, PTPRO, CD48, PNPLA3, STAT5A, SLC29A1,
ATP5F1A, CSTB, PER1, SLC2A2, ACTA2, PDK4, ADORA1, IRF1, MRPS6, FANCA, ADAM9, ADCY7, SLC13A2, GAB1, FRZB, ITGA6, KPNA2, RBP4, MAF, SFPQ, EED, CDH16, CLIC6, FXYD4, GPSM1,
CD86, CASP1, SPECC1L, CTSK, COL18A1, SFN, BMP7, MVD, SELL, FKBP4, GBP2, PLAU, CAMKK2, EMP2, ATAD2, ITIH4, SGO1, CCPG1, SESN1, MSH6, CCL3, ABCC4, JUND, SELP, BEX4,
DOCK10, QTMAN, NEDD9, LITAF, ACTG1, COL8A1, GLI1, ABCC2, PDGFRB, HBEGF, CASP2, EPCAM, CASP8, PECR, ACSS2, DSC2, DHRS2, STEAP4, RPS3A, MDM4, PSMC3IP, TNNC1, CTSC, PDIA4, EPHA3,
PTBP2, HIRIP3, CFB, LMNB1, GRIA1, MAFF, ATP2A2, ADRB2, LY96, MKNK2, FSHR, HSD17B12, PRAP1, IFI27, CRIP1, ALOX12, CLDN5, HSPD1, RUNX2, GSTM1, CDC25C, PRKCE, PFKM, PBX1, IL12B,
PDAP1, CSRNP2, SLC6A14, SCIN, SOX9, SAC3D1, SH3PXD2A, MAPK14, ITGB1, AKT2, CAPN2, EIF4E, ALDH5A1, CXADR, DMBT1, ETV5, BCL10, CCNL1, ATP5MC1, APP, ACAA2, TMPO, TPM3, RARA, PTK2,
BBC3, SIPA1L2, WDR45, LHFPL2, EBI3, NOD1, TTC39C, FPR1, CD320, DDX3Y, COX5B, CHAF1B, PCDH7, LSP1, RPS27L, PLPP3, SLC20A1, EP300, ISM1, RNF185, DYNLRB2, SPRR2D, TGFBI, PPP1R1B, PTK2B,
COL12A1, MRC1, PRODH, CHORDC1, PLN, STAT2, CHUK, CRP, IRS2, IL1R2, DUSP6, PADI2, RALGAPA1, YPEL2, GIT2, CRLS1, COX5A, CEL, SLCO2A1, CD8A, PYGM, GNRHR, CNN1, FABP1, BCL2L11,
PRDX1, P4HB, DNMT3A, HSPA8, SLC30A1, SERPINH1, NPC2, HOXA1, NCAPG2, GH1, EGLN1, SLC39A4, ATP6V1A, ENPP1, IGSF6, KLK8, MRPL49, MPZL2, GABRP, APLP1, ASGR2, SLC39A11, SEMA6D, GOLM1, CFLAR,
MMP12, CDC42, MTX1, MYO18A, MB, USP18, MAFK, SOX2, AMBP, TUBB2B, CYP2S1, RAB31, BAG3, CX3CL1, NPM1, CD36, IGF2, BRCA2, CCND3, IL18, PLAT, CFI, ACTN2, EEIG1, LYZ,
PPIF, ARL3, TCF21, RPS6KA1, MFAP2, ASPH, EPC1, IFIT2, ELOVL7, ACOX1, CXCL9, MCM5, AK2, PDE4DIP, BACH1, RPS19, COL3A1, MUC4, SERPINA5, MYL7, PEG3, RHPN2, HOMER2, KHDRBS1, PGLYRP1,
EDNRB, CDKN2B, MGLL, TGS1, POFUT1, LAMB3, ACKR3, CAPG, SERPINB2, PHB1, DHCR24, KCNN4, GTSE1, ASF1B, GRB2, EEF2K, MAOA, CYP2B6, PPAN, RNF128, RNASET2, PDCD2, DLG5, CD302, PXDN,
KIF14, ITIH5, JCHAIN, SLC44A4, MATK, SMOC1, MORF4L2, PTPRN2, HSF1, ATP1A1, NR5A1, SERPINA3, SLC16A3, TMEM97, SREBF1, RAB27A, ITGB7, CALB1, NUF2, FGF13, CD3G, MYH10, SNCA, SATB1, CMA1,
S100A6, ODAD4, PCNX1, AHSP, AGT, CYP2E1, PCK1, NTRK2, HNF4A, CKB, PDE4B, PEBP1, BAG1, PSMA2, MX1, RPS6KA3, CSK, SERPING1, CCR2, TFF1, SLC1A2, PDK3, ZBP1, MALT1, UBFD1,
PAFAH1B3, CCDC80, DTX4, ASRGL1, LPAR1, CYP26B1, CPE, CIDEA, PRSS23, PTGER2, UBE2T, NDC80, PSAP, TNFSF9, SFTPB, HAS2, AVPR1A, FXR1, REV3L, PPFIBP1, GALNT3, IRX3, PALS2, HMGCS1, SP1,
GSTM3, CHEK1, MGP, PITPNM2, INHBB, TEK, IL7R, HTRA1, NFIA, NFIX, DNAJB9, ITPR1, CDK2AP2, TH, CPM, AOC3, DEPDC1B, LY6D, OPA1, MFGE8, MATN2, NHERF1, NAP1L1, EFEMP2, FNBP1L,
NOL3, PDLIM3, LPL, LMNA, HSPB1, DLGAP5, H1-2, NCAM1, RUNX1, IFNGR1, THRA, SLC40A1, ACADM, ACHE, GGT1, KCTD20, GLRX5, BCAS3, PLA2G10, PIBF1, GGNBP2, TMEM144, OLAH, MAK16, CD72,
TMPRSS4, FBXL12, USP8, PMS1, LPP, SYNGR1, IFRD2, ZFAND5, MSI2, FUCA1, FAM13A, GOT1, APOD, ECE1, THY1, ALDH1A3, TNFRSF9, GSTK1, PNPLA2, FABP4, UCP2, PGK1, CBR1, ALB, FGF9,
ARHGDIA, IDI1, DLX5, SLIT3, CAP2, H2BC5, CPNE8, CCN4, ADAMTS9, OSBPL1A, KLF13, PYCR1, SNRK, LAMA4, HSPA5, GCH1, ENO3, MMP10, MCM10, ALDOB, LY75, SH3RF2, HAUS8, MED28, SPSB3,
LMOD1, ALAS1, CASP4, CD7, COL1A2, BID, NUCKS1, CRHR2, RGS10, CALCRL, DEK, KRT13, ARL4D, RAB20, TNNI2, RALGDS, FRMD4A, NR1D2, PPIA, VASP, PPARG, CTSL, CTH, SPRR2E, STK33,
AVPI1, CTPS1, HMGN2, ANKRD10, GPR137B, KRT23, GNL3, RHOBTB1, ST3GAL6, ETS2, CIRBP, LAMC2, EXO1, ACSL4, SHBG, ANKH, ARL2BP, ZNF367, UBAP2L, CD8B, EVC, MYOZ2, ETNK2, IL1R1, VCL,
F7, NDRG2, SLC1A5, CARHSP1, CUX1, HHIP, TMEM158, PFN1, MPEG1, PIGR, MAG, THRB, F2, SLC3A2, GCLM, SDC1, CCL7, CPEB2, SLC12A4, TMED2, F13A1, SARDH, UBE2H, SLC26A4, GSPT1,
SPARC, TAP1, ZWINT, CD40LG, DDX52, KLHL14, CFDP1, TMEM204, DTWD1, HECW2, NOL6, BICDL1, RAB18, CD19, SPOCK2, HYI, RNASEH1, HMCN1, MELTF, CREBBP, PROS1, SPTBN1, ALOX5AP, LBP, ASPM,
GLS, EMB, PLEKHF1, GNA12, MARCKSL1, TYRP1, NRTN, SUMO1, FAM107B, ESCO2, CDK6, KLF2, RXRA, CCL20, COL2A1, SLC25A37, CD52, GLB1, UBE2D3, CAVIN2, KRT15, LSR, GGH, CSE1L, LIMA1,
FGL1, TRIM16, LY86, CD274, NTRK3, MSX2, SAA2, F5, RRS1, CFD, GNMT, MAD2L1, EIF5, SPZ1, ADAM28, TCP11, FBXW4, SPRR2G, FIBIN, ARHGEF5, RRP9, S100A16, MTOR, FAM171B, NLRP12,
TWIST2, RHBDL2, MAK, F10, CCNF, TMEM37, RNASEH2A, MAP4, TSKU, ATP5F1E, APRT, MSLN, ARRB1, CRELD2, TCF3, EIF2S2, TRIB2, MANF, HSPH1, CTSS, CST3, SLC1A3, PLA2G4A, TNFAIP3, PYCARD,
HSPB8, INMT, PFN2, PPAT, HNRNPA3, SCPEP1, SET, TTN, SPARCL1, NCAPD2, IQGAP2, SLC18A3, RPAIN, MANSC1, PAQR8, ADAM22, VIPR2, MRPL24, MOGAT2, CALN1, PNPT1, PRPF31, HOXC6, PAK1IP1, PRR15,
DIP2C, CXCL8, CDC34, LRP8, PRF1, ATP5PO, FZD1, RIOK3, COTL1, CDKN2D, BMF, BCL6, CREB1, NME1, SMAD3, GSTP1, EPHX2, NGFR, FADS1, MAP3K1, TP53INP2, FCGBP, SEC61A1, UNC5B, LGMN,
UPF1, HNRNPU, PINK1, CERS5, H3-3A, BIN1, RNF19A, IFIH1, EYA3, PLA2G15, HES2, FSCN1, NIBAN2, TMT1A, E2F7, FIGNL1, ATP11A, CD4, RPL22L1, SRPX2, MTHFD1, FCGR2A, GZMA, NR0B1, SOAT1,
GPSM2, LDB2, KRT18, APEX1, ABI3, MFAP3, TLE6, CCL5, XRCC1, PLA2G2A, ITGA3, DSP, NASP, MXI1, SPRR1A, ARPC1B, ABCC8, ST3GAL1, TUBA1A, TAT, APOB, MPO, PGPEP1, MOS, PRUNE2,
KRT6A, NRARP, UBL3, GTF2F1, STAB2, PIAS3, LANCL1, TXNDC16, FAM110C, BTK, XPNPEP1, CDC37L1, MIA, MDC1, DENND2D, CCNG1, TLR2, RIPK1, NOTCH2, CRIP2, CORO1A, PTMS, SPSB1, NFIC, MAP2K2,
SERPINC1, GAS6, IL33R, GDNF, NPY1R, H2BC21, TM4SF1, ARHGDIB, ELAVL1, CYP3A5, THBD, ANGPTL4, GSTT2, LDHB, SOCS2, GATA3, OSR1, ATP10D, NRM, PARP1, PORCN, POPDC2, MDN1, SPDEF, CENPQ,
HLA-DRB5, PKN2, SHISA5, BPGM, TLE2, ELOA, STOM, SLC4A1, RFC5, ALDH1L1, PIK3R3, HIGD1A, KIF22, LIPG, GINS1, ADAMTS20, NUP42, GPR37L1, EMID1, IL6ST, PER2, IDH1, KLF10, HADH, GLDC,
DCK, MRAS, PSMB10, CHAF1A, KRT7, PEPD, AFP, CDCA4, LIN7B, WDR3, MRPS12, CHAC2, RNF146, MAP4K1, MSRB3, MEIG1, HOXB6, CENPL, ENTREP1, PRPF40A, SRR, AKAP5, CABYR, ARHGAP10, NDN,
TMEM47, ASH2L, ECH1, MARCKS, MCM4, PTGFRN, GUSB, BCHE, BOK, RAD51C, SHMT1, GPAT3, HNRNPH1, LXN, SPON1, EIF4G1, BSG, NME2, CELF2, PALLD, PTP4A1, JAK1, MAP3K5, GAP43, DPP4,
PSMD12, SIRPA, PRKACB, TRAF6, CEP55, TES, LAMC1, FOXQ1, SORL1, PTN, BLM, CASP7, MPHOSPH6, MS4A7, CLEC4D, GLRX2, IRAG2, CLIC3, PEG10, ARHGEF6, PDZD2, PLIN5, DMPK, GINS3, PTGES,
VDR, NDRG1, RAMP1, FABP5, PDLIM7, EIF4A1, IRF9, STARD3, IFI16, ALOX12P2, CRYGS, CXCL17, LIN9, SPAG6, TPI1, ITGAE, BEX1, TSPAN12, P2RX5, NUS1, EHF, APPL2, BAG6, HLA-E, IPO7,
LARP1B, SH3YL1, CD3E, CDKAL1, PRKX, MAD1L1, ECHDC3, SOX5, RPS18, SLC25A11, RAB15, CUL5, POLD2, GPCPD1, STMN2, TPD52L1, IHH, SSTR2, EIF2AK2, NUPR1, AIF1, ITGB6, CHKA, CDH11, H3-3B,
FUS, CIDEC, HSD17B10, KIF15, SLC37A4, ESPL1, GINS2, TTR, XBP1, EPHA7, MRPL19, PNPO, MAMDC2, RSL1D1, GNA11, CELSR1, TFCP2L1, RAMP3, NCK1, STX6, DTNB, SH3BGRL3, OSR2, TM6SF1, BICD1,
DEPDC1, B4GALT6, PHLDB2, DSTN, ABCG2, RGS5, PTGIS, CCL22, ANKRD1, ATP1A2, ESRRA, EFEMP1, TNFAIP2, PLAUR, ERBB2, E2F1, POLD1, PLK2, TRIB3, CYP24A1, TRAF3IP3, PELP1, S100A4, EPAS1, KRAS,
PCIF1, PADI1, DYNC2I1, KLRC2, OVOL2, BCLAF1, USE1, EIF1B, MTUS1, TNFRSF21, APOC1, NCAPH, NAA16, CXCL11, PODXL, MGMT, SULT1D1P, FGB, HDAC1, ITPK1, MXD4, KIF18B, EZH1, SP4, ERC2,
SNX5, BACE2, ATP9A, PI4K2B, CARMIL1, FOXP1, LAMP2, NR2F1, MYO1B, TNS1, DLD, SLC16A6, ACSL5, TMPRSS2, ELOVL6, ORM1, FOXO1, CPT1A, ATM, CDCA2, PROCR, HSD17B3, CKAP2, EEF1G, DCLK1,
GUCY1B1, P2RX7, BARD1, DEPP1, IRAK1, CLDN3, CPEB3, CFP, PDSS1, GAS2L3, SOSTDC1, PPIH, INPP4B, GP1BB, HSPB3, BMP2K, SP100, SNX16, PFKFB2, CEP57, SLC43A1, UBA7, PNKD, UBE2K, LFNG,
GFI1, SEC23B, METRNL, NDUFS2, PTPRA, SPA17, ANO1, SEMA4D, FZR1, HSPA4, TF, PSMB8, ITGB5, MSR1, WARS1, COL5A2, SNAI2, SHH, TNFRSF19, GATA2, DENND1C, ALDH3B2, IFRD1, CYS1, CITED2,
SMG6, STK36, SDK1, UGT1A8, LYPD6B, NR1H3, PLEKHA7, CEP131, SAMD12, HLA-DQB1, KLK6, SEC14L2, CASP8AP2, SDC3, CA8, TNFSF14, NEBL, ART3, LYAR, CITED4, DIAPH3, WFDC1, TRERF1, CRABP2, IPO4,
EPSTI1, SP5, STC1, RGL1, CHTF18, CCRL2, TMEM176B, AGTRAP, MYCBP, SNRPA, IRF5, MAL, KCND3, FMOD, SLC10A1, PTGS1, RARG, PLTP, IL4R, ABCD3, FDPS, PTPRC, SAA1, FMO5, GSS,
SLC22A1, KDM1A, SNRPD1, ANAPC1, PRTN3, SAMHD1, GPRC5B, CIT, COL4A6, FAR1, KCNAB1, MARS1, PPT1, WDR4, IFNAR2, TREM2, MKLN1, ADAM17, GEM, CD69, POSTN, TUBB2A, AIFM1, GSTZ1, HSD17B7,
COL5A1, SLC8A1, PLK3, DUSP10, SLC6A6, ZMAT3, MACC1, PRKAG3, ART1, SAMD5, HVCN1, TMEM156, NCKAP5, FAM216A, DNTTIP1, GOLGA1, OCIAD1, POT1, GMIP, ASCC2, SIX1, MTCH2, EOMES, CLYBL, RPIA,
CREB5, MYO1D, CNN2, CD200, DHX58, PARP2, DNAJC9, PCCB, SPRY1, TNFRSF12A, PRKCD, ITGA2, TPX2, ID4, FMO3, OXT, CCNE2, HBP1, ACTC1, MGST2, AHNAK, SLC1A4, GFAP, TRAIP, JARID2,
SH3GLB1, SYNPO, WNT7A, TIMP4, CTNND2, UQCRB, AHSA1, MMP16, CKAP2L, NPTX1, PLXNB2, EHBP1, EHD4, TIMM23, SRI, PTPRR, OAS2, CLIP4, SEMA3B, IQGAP3, VASN, ZFPM1, NR4A2, IL24, ALDH3A2,
COL6A1, F2RL1, ARRDC3, GLUD1, G3BP1, SSX2IP, FLRT2, CTSZ, PLD3, PTPN21, SOD3, TMEM139, SRA1, HOXD8, MYBBP1A, DUSP22, TRIM28, GALNT10, SSH1, BMP4, TMEM140, TPM1, WDR54, DSG3, CYB561D2,
CD163, FGFBP1, SERPINA1, FOXC1, ASB3, ASB6, CWF19L2, PSMB5, EPHA4, HK1, MSRA, KLF7, MRPS18C, CEBPG, CALML4, EIF4EBP2, GALC, COL15A1, RDH14, FCGRT, PSENEN, EIF5A, RTN4, E4F1, GUCY1A1,
SLC35A4, NAT2, SULT2A1, PF4, IKBKG, MAP3K8, KLHL24, RCAN1, MT1A, COL14A1, SERPINB13, AMIGO2, CSF2RA, KCNK5, NHERF2, COL5A3, NUDT21, CLEC2D, EHD1, COX7A1, LTBP4, FAM162A, PDCD6IP, SEC62, BCL11A,
CAPZA3, RAF1, MYO7B, EGR2, PRDX2, KRT10, SHC1, BIK, LOX, PPP1R3C, EGLN3, LEF1, TTK, CCL4, PLA2G2C, BEX3, EFHD2, ARL4A, IER5L, LPXN, DDX6, GALNT4, LEFTY2, PLPP2, TNFRSF8,
GOSR2, MATR3, CHRNE, CARD10, KDELR2, TGOLN2, NNAT, SCEL, HS6ST1, CHST12, KCNK6, TMEM109, TMCC2, BMERB1, PIEZO2, THSD4, ZC3H7A, DOLPP1, LRRC23, HOXB7, HSPA4L, VNN1, CDO1, SDC2, LDLR,
GDPD3, ENTPD1, DNAJC3, SLC25A33, RFC2, MAPKAPK3, CKAP4, KIF4A, PRRX1, CPOX, TCF12, CENPN, CENPM, HEXA, LBR, PPP1R1A, COLEC12, NCALD, NRN1, RAD18, USP1, RGS16, CYP4B1, MEF2C, PTX3,
CKM, HSPA9, SRC, NCOA7, STXBP1, SERPINB8, SERPINB1, PARD3, PDE2A, ACVR2B, ENDOD1, CENPI, ASGR1, TAX1BP3, LGR4, PRICKLE1, CXCL16, PRKCQ, C1QC, YPEL5, SAFB, BCL2L15, GSTA3, FCRLA, AARD,
FZD10, FCHO2, HAS1, SZRD1, ATP13A4, BAZ2A, SLC4A8, XAB2, TADA2A, ENDOU, MGST3, GALNT12, POLR1F, IL6R, WDR5B, MED11, DDO, ELMO3, POLR2J, PCBP3, SLC35A1, TNPO2, PRPF38A, ACSL3, AK7,
PDGFB, POMC, WT1, RGS2, TNFSF11, EAF2, RAB27B, SLC4A7, ANTXR1, POLD4, RUNX1T1, TRIM24, SLC27A5, RAB8B, DDAH2, TRAF5, ZWILCH, GNAO1, TACC1, HIBADH, GPLD1, OGN, DDR2, MBNL1, PTPRE,
PAK3, S1PR3, STIL, ALDH6A1, AOX1, PENK, PKM, CHAT, SNAI1, FBN1, DBI, ADA, SORBS2, AP1S1, PDPN, NECTIN3, COCH, SDHB, FLOT1, S100A1, NUDT4, TEF, COX6B1, ARF4, NUP58,
SRPX, ROS1, CEP128, GRIN3B, LPAR3, CEP152, CAPN9, ANAPC7, CUZD1, PHF7, RNFT1, GLYCAM1, ALG9, VPS37A, DTNBP1, LANCL2, DGKE, CFAP263, SLC5A11, HBS1L, SNX2, MSC, NOL7, ZDHHC5, TMEM120A,
TIMM17B, RAB11FIP2, PLPP6, CNOT3, CEACAM6, ADPRHL1, TMEM68, TP63, PTPN1, KIF11, MET, SERPINB12, CLCA4, ASB12, STRA6, NEIL3, CD53, SYNE2, TYRO3, FOXP3, PPP1R3B, RARRES2, MYL2, PPRC1, LBH,
CABLES1, HMGCL, H1-10, MAP1LC3A, ESM1, RNPEP, RRBP1, ZYX, ARHGAP18, BST2, PHIP, AQP9, HMMR, CHAC1, HDC, ADRB1, MYL9, CXCL3, TUBB3, EFNA1, CCR5, APOA1, ANTXR2, ACADSB, TSLP,
CMPK2, MEST, GALE, SLC38A4, MID1IP1, DDX21, CD151, P4HA2, TOPBP1, SPC24, TNFRSF11A, PSPH, AFF3, SCUBE2, JAK2, TTYH2, DMTN, MYL12B, PRR15L, SYTL4, CHIA, ANXA5, FAM81A, HTR5A, ARHGAP15,
DYNLRB1, TMPRSS3, CAPN5, ERGIC1, TMEM164, WDR11, ACSBG1, UBE2G2, PDXDC1, CRYBG3, USP39, PIN4, DAZAP1, DISP2, NUP133, SCLT1, CRYBG2, PSTPIP1, ITGB1BP2, NUDT6, PTGR3, SCOC, PDE6D, KHDRBS3, ZRANB3,
ATAD2B, SLAMF9, OTUD5, GAL, TLR4, S100A10, NTS, JPT1, SH3KBP1, COX6A2, TFAP2C, NOP56, LTBR, CDK5R1, C1R, GNG11, CX3CR1, PTGFR, MTHFD1L, SPRY4, CLGN, TLR7, PPM1B, PPM1A, BIRC2,
CD83, BNIP3L, HERPUD1, PCK2, NPPA, XDH, VAV3, CXCR3, CST6, NOG, KCNK1, SULF1, FLNC, OXCT1, CCT6A, AZGP1, UGP2, PCOLCE, IRF6, PPP1CB, DPP6, EFNB1, ARTN, SKA2, SNCAIP
